# MIRTAZAPINE

Organism: Homo sapiens
Source: Probes & Drugs

Targets (27):
- ADRA1A (adrenoceptor alpha 1A): biochemical pActivity 6.43; cellular pActivity 5.5
- ADRA1B (adrenoceptor alpha 1B): antagonist; biochemical pActivity 6.1
- ADRA1D (adrenoceptor alpha 1D): antagonist; biochemical pActivity 6.1
- ADRA2A (adrenoceptor alpha 2A): antagonist; biochemical pActivity 7.1; cellular pActivity 6.44
- ADRA2B (adrenoceptor alpha 2B): antagonist; biochemical pActivity 6.4; cellular pActivity 6.65
- ADRA2C (adrenoceptor alpha 2C): antagonist; biochemical pActivity 7.0; cellular pActivity 6.7
- AMPC: biochemical pActivity 4.4
- CHRM1 (cholinergic receptor muscarinic 1): biochemical pActivity 5.19
- CHRM2 (cholinergic receptor muscarinic 2): biochemical pActivity 6.1; cellular pActivity 4.75
- CYP1A2 (cytochrome P450 family 1 subfamily A member 2): biochemical pActivity 4.7
- CYP2C19 (cytochrome P450 family 2 subfamily C member 19): biochemical pActivity 7.3
- CYP2C9 (cytochrome P450 family 2 subfamily C member 9): biochemical pActivity 7.3
- CYP2D6 (cytochrome P450 family 2 subfamily D member 6 (gene/pseudogene)): biochemical pActivity 6.3
- DRD1 (dopamine receptor D1): biochemical pActivity 5.38; cellular pActivity 5.44
- DRD2 (dopamine receptor D2): biochemical pActivity 5.35
- DRD3 (dopamine receptor D3): biochemical pActivity 5.24
- HRH1 (histamine receptor H1): antagonist; biochemical pActivity 8.5
- HTR1A (5-hydroxytryptamine receptor 1A): biochemical pActivity 6.52; cellular pActivity 4.54
- HTR2A (5-hydroxytryptamine receptor 2A): antagonist; biochemical pActivity 7.16; cellular pActivity 6.46; drug target
- HTR2B (5-hydroxytryptamine receptor 2B): cellular pActivity 5.17
- HTR2C (5-hydroxytryptamine receptor 2C): antagonist; biochemical pActivity 7.41
- HTR3A (5-hydroxytryptamine receptor 3A): cellular pActivity 5.54
- HTR7 (5-hydroxytryptamine receptor 7): biochemical pActivity 6.58
- OPRK1 (opioid receptor kappa 1): agonist
- SLC6A2 (solute carrier family 6 member 2): biochemical pActivity 5.44
- SLC6A4 (solute carrier family 6 member 4): biochemical pActivity 5.1
- TSHR (thyroid stimulating hormone receptor): biochemical pActivity 4.5
